Organism: Homo sapiens
Source: Enrichr library Rummagene signatures
Set type: gene sets mined from supplementary tables of open-access papers
Resource: https://rummagene.com/

Labelled down (316):
ABCB4, ABI3BP, ADAMTSL1, ADD2, ADRA2A, AFF2, AFF3, AIPL1, AKR1C1, AKR1C2, AKR1C3, AKR1C4, ALPL, AMHR2, AMTN, ANGPTL1, ANK2, ANXA9, AOC2, AREG, ARHGEF18, ARPP21, ASTN1, ATP12A, ATP2A3,
ATP6V1G2, ATRN, BACH2, BANK1, BLK, BTN1A1, C1QTNF2, C5AR2, CAPNS2, CBLN1, CCDC178, CCDC68, CCL17, CCL19, CCL21, CD19, CD22, CD248, CD33, CD37, CD40LG, CD52, CD72, CD79A, CD79B,
CDA, CDC45, CDK5R1, CDX1, CEACAM1, CEACAM16, CEACAM21, CEACAM5, CEACAM6, CEACAM7, CFAP20DC, CGB1, CGB2, CGB3, CGB5, CGB7, CGB8, CLEC4C, CLIC3, CNGA3, CNR2, CNRIP1, CPNE5, CR1, CR1L,
CR2, CRABP2, CTSG, CXCL12, CYP2A13, CYP2A6, CYP2A7, DAZ1, DAZ2, DAZ3, DAZ4, DAZL, DCHS1, DCTN3, DES, DGKD, DIO1, DLG4, DMKN, DOK3, DPYSL4, DSG4, DTX1, EBF1, ECM1,
EDN3, EGR3, ELMO3, EPS8L1, FAM167A, FAM227A, FCER2, FCMR, FCRL1, FCRL2, FCRLA, FGF18, FGF19, FGF9, FHIP1B, FOLR2, FOLR3, FOSB, FOXR1, FOXS1, FST, GALR2, GAPT, GDF10, GHDC,
GJB6, GLI1, GNG7, GPA33, GPN3, GPR15LG, GPRC5A, GPRIN2, GRM5, HSPB8, HTR2A, HVCN1, IGFL2, IGFL3, IGFL4, IL16, IL1RN, IQCN, IRF8, ITGA7, ITGAD, KCNH6, KCNH8, KCNJ12, KCNJ18,
KCNK10, KHDC1, KHDC1L, KHDRBS2, KIAA0319, KIRREL3, KLF2, KLHL14, KLHL34, KRT6A, KRT6B, KRT6C, LCE3A, LCE3B, LCE3C, LCE3D, LCE3E, LEP, LGALS4, LGALS7, LGALS7B, LHB, LILRA5, LIMS2, LYL1,
MAL, MANSC4, MAP3K3, MARCO, MC1R, MEF2C, MEF2D, MEOX2, METTL27, MME, MS4A1, MSI1, MSMP, MUC2, MYH11, MYOZ1, NCCRP1, NCR3, NDP, NDRG2, NEXN, NIBAN2, NIBAN3, NKX2-5, NOG,
NPPA, NR0B1, NR1D1, NR2F1, NR2F2, NRGN, NRP1, NXF2, NXF2B, NYAP1, OSBPL10, OSBPL6, P2RX5, PAX5, PCOLCE, PFKFB2, PHACTR1, PHACTR3, PI15, PLD4, PLEKHD1, PNMA3, PPP1R12C, PPP1R3G, PRAP1,
PRDM8, PRELP, PRSS1, PRSS2, PRSS3, PRSS3P2, PSAPL1, PSG1, PSG3, PSG4, PSG6, PSG7, PSG8, PSG9, PTCH1, PTPRD, PXK, RALGPS2, RASGRP2, RBM38, RBP1, RGS13, RGS6, RHCG, RIPOR2,
RSPO1, RUBCNL, S100A7, S100A7A, S100A7P3, S100A8, S100A9, S1PR3, S1PR4, SBSN, SCEL, SCT, SEMA7A, SERPINB2, SERPINE2, SETBP1, SH3GL2, SIGLEC6, SLC25A45, SLC26A7, SLC4A8, SNX22, SPARCL1, SPATA32, SPINK1,
SPRR1A, SPRR2A, SPRR2B, SPRR2D, SPRR2E, SPRR2F, SPRR2G, SPRR3, STUM, STXBP1, SULT1B1, SULT2B1, SUOX, SYNJ1, TAC4, TBX15, TCEAL7, TCF7, TERB1, TIMD4, TMEM132D, TNFRSF10A, TNFRSF10B, TNFRSF10C, TNFRSF10D,
TNFRSF13C, TNNT1, TNR, TP53TG5, TPM4, TREML2, TRIM6, TTC9, UNC13A, VAV3, VPREB3, WDFY4, WNT16, WNT9A, ZFP57, ZIC4

Set: PMC7068695-Supplementary Data3.xls-cancer Vs Inflammation down-Unnamed 8
Study: PMC7068695
